decreased type ii pneumocyte number
Mus musculus (genes given as human orthologs), Harmonizome dataset MPO Gene-Phenotype Associations

reduced number of the granular and roughly cuboidal cells typically found at the alveolar-septal junction that modulate the fluid surrounding the alveolar epithelium by secreting and recycling surfactants, and also contribute to tissue repair and can differentiate after injury into a type I pneumocyte; type II cells cover a much smaller surface area than type I cells (less than 5 percent), but are much more numerous and contain lamellar bodies on the apical surface where surfactant is stored (Mammalian Phenotype Ontology, MP_0010811)

Link: http://www.informatics.jax.org/searches/Phat.cgi?id=MP:0010811
Set type: phenotype
Association: gene-phenotype associations from phenotyping studies of knockout mice
Measurement: association by various assays depending on phenotype

Genes (6):
NKX2-1, EPAS1, TCF21, PTGES3, LYZ, TGFB3
